# ZNF703 (zinc finger protein 703)

Organism: Homo sapiens
Source: ChEA3 tissue library, prostate
Content: genes co-expressed with the factor in samples of this tissue

Co-expressed genes (300):
GET4, ZNF467, TTYH3, IRF2BPL, TLE3, PLXNB3, SIGIRR, RNF44, DVL3, INTS15, GATA2, PRR12, LRCH4, FOXP4, ERBB2, CAMSAP3, NHSL3, PPDPF, PLXNA3, PLXNB2, TMEM8B, CSNK1D, SIN3B, ULK1, F8A3,
TPPP, TOM1, SOX12, RBBP8NL, PRSS8, HID1, PTOV1, DLGAP4, BRAT1, TBC1D17, PLEKHH3, MXD4, DNAJB2, DENND6B, EPHB3, TSC22D4, VPS37C, ACTL10, SH3GLB2, PIGQ, CHKB-CPT1B, PWWP2B, NFIX, EPB41L1, PRR36,
SGSM3, AMDHD2, SCAMP4, MAP1S, FHIP2B, CRTC1, EEPD1, PLPPR2, INPPL1, FBRS, ZFTRAF1, CLDN3, NOTCH3, DYRK1B, PRRC2B, TOLLIP, PIP5K1C, USP20, HDAC10, ATP6AP1, NISCH, EMC10, ZNF213, SPINT1, PLXNB1,
SLC12A7, RAB40C, SEZ6L2, TMEM175, TOB2, VGLL4, MAP2K7, ARVCF, VASN, RAI1, ZER1, PRICKLE4, IDUA, NFKBIL1, MAU2, PTPN23, RNF208, RAB24, ZNF444, TBC1D9B, CLSTN3, TMEM134, EEFSEC, SCAF1, PIDD1,
ANAPC2, ASPSCR1, SEC16A, TMC4, MKNK2, EPN3, MAMDC4, RXRA, DUSP8, RGL2, MAML1, TUBGCP6, B4GALT7, ZNF358, LLGL2, TNRC18, NPDC1, MAST3, TNK2, HS6ST1, CLCN7, RP11-274B21.3, SLC26A11, LRP3, TMC6,
FAM193B, WDR91, PATZ1, ZMIZ2, PGAP6, SPHK2, RP11-958N24.1, MLLT1, TPRN, PKD1P1, PKD1, PCGF2, GRK2, PRRC2A, ARMC5, ADGRG1, SLC2A4RG, SSBP3, NPEPL1, SLC38A10, MPND, PIK3R2, FAM3A, STARD10, SYVN1,
ENTPD6, TMEM80, HOXB13, BRPF3, CXXC5, WIZ, RAB11FIP3, SIRT2, TBKBP1, ZNF783, MZF1, PHF2, NHERF1, NECAB3, GSE1, RXRB, NFIC, SLC12A9, LIME1, TOM1L2, DDAH2, CDC42BPG, ARFGAP1, GAA, TMEM127,
ZNF385A, ZNF316, TSC2, PROM2, RP4-583P15.15, CACFD1, ST14, CLSTN1, CYB561, LMO4, ZBTB22, SPSB3, STXBP2, GRINA, ALG12, PAK4, CABIN1, MATCAP1, IRX2-DT, CEBPA, ZXDC, MICALL2, ATN1, NBEAL2, MED16,
SEMA3B, SAMD10, GAK, BRD4, SELENOO, CNNM3, TMEM25, KLHL26, ZFPM1, TBC1D16, ZNF497, TADA2B, BRD3, PRPF6, SLC26A1, ZBTB7B, MGRN1, LPAR2, ZFHX3, PLCG1, AKAP8L, MIDN, MED25, WDR6, ZNF764,
LMX1B, RHPN1, APBB3, AJM1, JMJD7-PLA2G4B, ARX, ZNF282, MED26, ZBTB12, ENGASE, TAF1C, ATG4B, MTCL2, NUDT16L1, LRPAP1, DGCR2, RP4-800G7.2, CCDC120, GMIP, YIPF2, MAGED1, NHERF2, PGRMC2, SLC66A2, ROGDI,
C8orf82, ZNF784, ZNF865, NATD1, SSPOP, FAM43A, TRAF4, PTPRS, GNB2, INAFM1, ZACN, FAM234A, MIGA2, AGFG2, CIAO3, PNPLA2, NOXA1, TMEM184A, DNAJC5, BAIAP3, MEX3D, MVB12B, PARP10, TBX1, CANT1,
LFNG, SLC46A1, CNOT12, RUSF1, PITX1, DDR1, CDR2L, SIX5, RETREG2, GLI4, ARSA, B3GALT4, KMT5C, HEXD, SBF1, DNM2, YJU2B, FBXL8, FHIP1B, RNPEPL1, PPIL2, GPER1, D2HGDH, TUSC1, SCAND1
